Organism: Caenorhabditis elegans
Source: Gene Ontology annotations
Aspect: molecular function
Evidence codes: IBA biological aspect of ancestor; IEA electronic annotation

Genes annotated directly (3):
- F42F12.4: enables, IEA; IBA
- K07E1.1: enables, IEA; IBA
- T01D1.4: enables, IEA; IBA

GO term: acireductone dioxygenase [iron(II)-requiring] activity
Catalysis of the reaction: 1,2-dihydroxy-5-(methylthio)pent-1-en-3-one + O2 = 4-methylthio-2-oxobutanoate + formate + H+.
Identifier: GO:0010309
Synonyms: 1,2-dihydroxy-3-keto-5-methylthiopentene dioxygenase activity; acireductone dioxygenase (Fe2+-requiring) activity
Parent terms: is a oxidoreductase activity, acting on single donors with incorporation of molecular oxygen, incorporation of two atoms of oxygen
